GOBP_NUCLEOSIDE_BIOSYNTHETIC_PROCESS
Mus musculus, MSigDB 2026.2.Mm, GO biological process

nucleoside biosynthetic process

Exact source: GO:0009163

Members (18):
- Cdk1 (cyclin dependent kinase 1)
- Dtymk (deoxythymidylate kinase)
- Cda (cytidine deaminase)
- Fzr1 (fizzy and cell division cycle 20 related 1)
- Adal
- Tk1 (thymidine kinase 1)
- Dctd (dCMP deaminase)
- Adk (adenosine kinase)
- Nt5e (5' nucleotidase, ecto)
- Ak1 (adenylate kinase 1)
- Hprt1 (hypoxanthine phosphoribosyltransferase 1)
- Pgm2 (phosphoglucomutase 2)
- Aprt (adenine phosphoribosyl transferase)
- Cad (carbamoyl-phosphate synthetase 2, aspartate transcarbamylase, and dihydroorotase)
- Adss1 (adenylosuccinate synthase 1)
- Qng1 (Q-nucleotide N-glycosylase 1)
- Dnph1 (2'-deoxynucleoside 5'-phosphate N-hydrolase 1)
- Ada (adenosine deaminase)
